PLEKHM1P1 (Homo sapiens): relations recorded in curated interaction databases

PLEKHM1P1 interacts with SHMT2 (BioGRID) [PMID 22658674]; VIRMA (BioGRID) [PMID 29507755].